RPL18
Homo sapiens, miEAA, NPInter mature

microRNAs (103):
hsa-miR-23c hsa-miR-106b-3p hsa-miR-301b-3p hsa-miR-151a-3p hsa-miR-1224-3p hsa-miR-545-3p hsa-miR-130b-3p hsa-miR-136-3p hsa-miR-129-2-3p hsa-miR-338-3p hsa-miR-216a-3p hsa-miR-129-5p hsa-miR-454-3p hsa-miR-93-3p hsa-miR-4306 hsa-miR-138-2-3p hsa-miR-31-5p hsa-miR-365a-3p hsa-miR-331-3p hsa-miR-381-3p hsa-miR-6884-5p hsa-miR-4644 hsa-miR-485-3p hsa-miR-491-3p hsa-miR-371a-3p
hsa-miR-499a-3p hsa-miR-3666 hsa-miR-3064-3p hsa-miR-652-3p hsa-miR-185-3p hsa-miR-519d-3p hsa-miR-1207-3p hsa-miR-548p hsa-miR-127-3p hsa-miR-544b hsa-miR-548c-3p hsa-miR-1286 hsa-miR-29b-2-5p hsa-miR-129-1-3p hsa-miR-342-3p hsa-miR-551a hsa-miR-106a-3p hsa-miR-212-5p hsa-miR-4313 hsa-miR-874-3p hsa-miR-339-5p hsa-miR-130a-3p hsa-miR-3166 hsa-miR-431-5p hsa-miR-744-3p
hsa-miR-500b-5p hsa-miR-3139 hsa-miR-526b-3p hsa-miR-20b-3p hsa-miR-147b-3p hsa-miR-6866-3p hsa-miR-182-3p hsa-miR-181b-3p hsa-miR-551b-5p hsa-miR-151b hsa-miR-1306-3p hsa-miR-23a-3p hsa-miR-224-5p hsa-miR-2278 hsa-miR-152-3p hsa-miR-301a-3p hsa-miR-4262 hsa-miR-10a-3p hsa-miR-188-3p hsa-miR-370-3p hsa-miR-4295 hsa-miR-489-3p hsa-miR-146b-5p hsa-miR-6893-3p hsa-miR-28-3p
hsa-miR-490-3p hsa-miR-423-5p hsa-miR-365b-3p hsa-miR-665 hsa-miR-532-3p hsa-miR-433-3p hsa-miR-139-3p hsa-miR-23b-3p hsa-miR-1289 hsa-miR-760 hsa-miR-34a-3p hsa-miR-5590-3p hsa-miR-214-5p hsa-miR-3184-3p hsa-miR-1227-3p hsa-miR-1197 hsa-miR-3681-3p hsa-miR-133b hsa-miR-29a-5p hsa-miR-34c-5p hsa-miR-758-3p hsa-miR-708-3p hsa-miR-300 hsa-miR-296-3p hsa-miR-3120-3p
hsa-miR-4291 hsa-miR-382-5p hsa-miR-149-3p
